Organism: Homo sapiens
Source: Harmonizome dataset COMPARTMENTS Curated Protein Localization Evidence Scores (part 2 of 3)
Set type: cellular component
Association: protein-cellular component associations by integrating evidence from manual literature curation
Measurement: association by literature curation

Genes, continued:
BICD2, BICD1, BBS4, AGA, SLC50A1, CLDN8, PIK3CA, PIK3CD, PIK3CG, PIK3C3, MAL, CSDE1, NPHP1, ARF3, ARF1, ARF6, ARF4, RAB11FIP3, RAB11FIP2, RAB11FIP1, RAB11FIP5, RAB11FIP4, PEX12, AASS, CLIP3,
CLIP1, FPGS, VMA21, FAR1, PAK5, PAK2, NSDHL, KCNG3, NUBPL, GLYCTK, NUBP1, ACTA1, WASHC2C, CLGN, CUL7, CUL3, MMGT1, ANXA11, MRPL3, MRPL9, CYB561A3, CERT1, RPS6KC1, MAPKAP1, DOLK,
HSP90AB1, PTP4A1, PTP4A2, GRB2, GRB7, UQCC2, CIDEB, WASHC1, TOR3A, CYP3A7, CYP3A4, SGK1, VASH1, ACP5, ACP6, ACP2, GLA, CACNA1S, GLS, TMEM11, NT5C3A, AMPH, ACP3, UGT2B28, HLA-DRA,
PRSS16, AIFM1, MTMR2, VAT1, DEPDC5, SCYL2, SCYL3, SCYL1, STXBP1, STXBP3, STXBP2, S1PR1, CDK1, CDK2, CDK4, CDK7, RERG, PRKCI, PRKCA, PRKCE, PRKCD, PRKCZ, RER1, MUL1, CCDC92,
RPL14, RPL15, TOMM34, RPL17, RPL10, RPL11, RPL13, RPL18, RPL19, B4GALT6, ILK, RABEP1, RABEPK, RB1CC1, NSF, PI4K2A, NHLRC1, BRSK2, TLR3, TLR7, TLR4, UBXN8, ECI2, ECI1, SYVN1,
DGUOK, ANLN, BCL10, POGLUT1, CYP11A1, MYH10, MYH13, MYH15, PPP2R1A, NAA38, NAA35, NAA30, DYM, NDUFC1, NDUFC2, DMXL2, SNCA, RANBP9, TMEM9, FKRP, CAPRIN2, CAPRIN1, RPL39L, SLC9A6, SLC9A7,
SLC9A9, ESR2, ESR1, EARS2, FAS, FAU, OAT, COG8, COG3, COG2, COG1, COG7, COG6, COG5, COG4, CFTR, PCBP3, SEMA3B, PLPP7, NDUFAB1, TIMM10, RNF25, TOM1, MYOT, MYOC,
MYOF, CNOT1, YARS2, MYO6, RASAL1, EGF, SLC11A2, STK26, STK24, ATP5PB, GABARAPL1, GABARAPL2, MTSS1, FURIN, CLSTN3, TIMM21, CCR5, S100B, GSR, DHCR7, GSN, PABPC1, PABPC4, GOLPH3, HSF2BP,
IDS, IDE, SORL1, GLI3, GLI1, GSTK1, C2CD3, C2CD2, C2CD5, CYB5A, VPS54, PCK2, MRPL36, MRPL37, MRPL34, MRPL35, MRPL32, MRPL33, RNF103, MTMR14, POR, KRTAP6-1, ST3GAL3, ST3GAL1, ST3GAL5,
ST3GAL4, CEP131, CEP135, BCKDHB, BCKDHA, PPM1F, EXPH5, CS, CP, AP3B1, PPP1CB, PPP1CC, PPP1CA, SRP9, HIF1AN, NUCB1, HSDL2, NUCB2, SRPRA, PPP2CA, ITPR2, ITPR3, ITPR1, ERCC6L2, CDC50A,
STARD3, HID1, ARFIP1, ARFIP2, TRIP10, PACSIN2, ERLEC1, PNPLA2, PNPLA8, RNF144A, PALLD, COX8C, COX8A, LSG1, FASLG, TMEM115, SLC35A1, SLC35A2, ABCB10, MMD2, AP5M1, MYO18A, MYO18B, SOAT2, LTF,
ARL8B, ARL8A, DYNAP, PTK2B, PROM1, TXNRD2, COASY, SRXN1, TOR1AIP2, RNF185, CLVS1, GSTT1, ATP6V1G3, ATP6V1G1, LAMTOR4, LAMTOR5, LAMTOR1, LAMTOR2, LAMTOR3, STRN3, SDR16C5, KDR, GPSM1, MLANA, CYCS,
DDX3X, CBS, VPS33B, VPS33A, ANKRA2, PICALM, ALOX5, HADH, TBC1D2, KGD4, MRPS33, TBC1D7, AMOT, CCND2, RPS27A, INSIG2, FH, NDUFV3, NDUFV1, ABO, FASTKD5, FASTKD2, FASTKD3, FASTKD1, SRP72,
MFSD8, CCHCR1, NCDN, SMTNL1, TNIK, MCUR1, SERPINA1, HIKESHI, CYC1, CYP39A1, SCAMP5, SCAMP2, SCAMP1, TSPAN1, THBS2, THBS3, AP1G1, AP1G2, HSP90AA1, SCP2, RAB37, RAB36, RAB35, RAB34, RAB32,
RAB31, RAB30, RAB38, DOK1, PDCD6IP, HSPA5, HSPA9, HSPA8, CEP89, CEP83, NTHL1, MYPN, DAP3, TOP1, TMEM192, MIOS, RPN1, NOSTRIN, CYP4F2, CYLC1, CYLC2, RPS4X, DLST, SNAPIN, VASN,
SKIC8, SLC25A2, SLC25A1, SLC25A6, SLC25A5, SLC25A4, IFNGR2, RPS7, RPS6, RPS5, RPS3, RPS2, VDAC3, RPS9, RPS8, RPSA, TAPBP, ADRB1, MCM3AP, RPL29, RPL28, RPL24, RPL27, RPL26, RPL21,
RPL23, RPL22, ATG3, ATG5, ACSL3, ACSL1, ACSL4, ACSL5, TRIM37, NEBL, AP1AR, NEDD4, DECR1, TMPRSS3, ABCC10, ANO5, ANO7, HIP1R, CHUK, CSGALNACT2, CSGALNACT1, CYP2C9, CYP2C8, APOBEC3H, APOBEC3D,
APOBEC3G, APOBEC3F, SLC1A5, MCUB, MIPEP, NOMO2, MTFP1, SLC2A8, SLC2A4, SLC2A1, TMEM126A, ASPNAT, ADD2, FMO2, FMO3, FMO1, FMO4, FMO5, RGP1, STX1A, SRGN, STX12, STX17, STX16, PAN3,
PAN2, DPP4, SUOX, NDUFB11, NDUFB10, GOT2, STMN2, CEP164, ELOVL6, ELOVL7, ELOVL4, ELOVL5, ELOVL2, ELOVL3, ELOVL1, TECR, DUSP7, DUSP3, UFL1, TMEM106B, CNP, RIC3, RIC1, KIFBP, PLN,
HTRA1, HTRA2, SPCS1, ACER2, ACER3, TNNC1, TNNC2, ZG16, LDB3, ATP5MC1, SEC63, TPT1, MYH2, MYH3, MYH1, MYH6, MYH7, MYH4, MYH8, MYH9, MARF1, TIA1, CYP21A2, NADK, ADPRS,
CAPN6, SEPTIN12, AANAT, GRAMD2B, POMGNT2, CLDN14, RNF144B, VPS16, MAN1C1, GORAB, POLG2, FKBP8, GM2A, PANK2, GPX4, GPX7, PARVB, NTS, TUBGCP3, TUBGCP4, TUBGCP5, TUBGCP6, FLAD1, KIF13A, HPS4,
HPS6, HPS1, HPSE, YIPF5, SPTAN1, EIF4E, PI4KB, RPL10A, RPL10L, USP8, USP6, USP7, ETFDH, MYO5B, MYO5A, GBP2, GBP1, APH1A, CEP162, PDE4A, MT3, SUCLG2, SUCLG1, ALDOA, HAO1,
HAO2, LNPK, GIPC1, BTBD1, BTBD2, SULT1B1, SLC8B1, SELENOT, SELENOK, CAVIN1, SELP, UFSP2, CHST9, CHST1, CHST3, CHST7, ITGAV, CRTAP, CPEB4, CFD, PRKAR2A, PRKAR2B, MAGT1, ITGA2B, PHACTR1,
PTCH1, ERGIC1, CALM2, CALM3, CALM1, GSDMC, UPK1A, FBXL14, PTPN11, HLA-DQB2, CAMKK1, MYDGF, CHMP3, CHMP5, GCNT4, GCNT3, LPCAT3, PDK1, NPC2, SRD5A2, SRD5A1, GJC1, PSMB9, PSMB8, PSMB7,
PSMB6, PSMB5, PSMB4, PSMB3, PSMB2, PSMB1, SH3KBP1, TMEM163, TMEM168, COL14A1, SLC18A3, RALBP1, PHAX, SLC17A6, SLC17A7, ITCH, CHMP4A, CHMP4B, CHMP4C, PPP3CA, PPP3CB, PPP3CC, IFT88, ADRA2C, MTCH1,
SYT2, SYT3, SYT6, TIAL1, MARCO, MTARC1, MTARC2, SMPD4, PDE11A, ENO1, ENO3, SORBS3, ODC1, PDSS2, PDSS1, FKBP14, FBXO17, PLA2G6, FKBP1B, FKBP1A, ALOX12B, EPB41L1, PPCDC, EPB41L2, ACSS2,
KIDINS220, WNT3, WNT1, WNT6, WNT4, ILF3, INPP4A, TGS1, OPALIN, NDEL1, PCSK5, USE1, CDC37, PGLS, CCNA1, DYNC1I1, DYNC1I2, SKA1, SKA2, LAMB1, ADSS2, ADSL, HPGDS, HLA-DMB, ARHGAP44,
CASQ1, ARHGAP40, CASQ2, NUP107, CDC42EP1, ABI2, ABI1, TIMP1, XRCC5, XRCC6, BHMT, FTL, ACACA, ZDHHC3, PLA2G2A, PLA2G2F, CYFIP1, BPNT1, SERPINB6, KLHDC3, ASXL2, HLA-B, HLA-A, DAGLB, HLA-G,
HLA-F, RIPK1, RIPK2, GLIPR2, RASA1, ACTN1, BEX3, AMER1, ARB2A, GSTZ1, GDI2, GDI1, SPDL1, SERF2, NAT2, NAT1, KYAT1, MPC2, MPC1, MMAA, MMAB, ALG8, ALG1, ALG6, ALG5,
IQCN, ADAP2, NOTCH4, AZIN1, NOTCH1, NOTCH2, NOTCH3, LGMN, MARK2, USP9X, TUBA1A, CHMP6, GPC2, GPC3, GPC4, GPC5, GPC6, ALDH3A1, EDC3, ANAPC1, ANAPC2, ANAPC5, ANAPC4, ANAPC7, PSMD14,
PSMD11, PSMD10, PSMD13, PSMD12, CALU, PPA2, PPA1, RMND1, LRAT, PPAT, CYTH1, PAH, DCN, DCK, DCC, DCX, DCT, ARCN1, HSPA4L, EIF4EBP1, TCAP, RILPL1, RGS3, CD28, MRPS7,
IFI35, LSM4, COL27A1, LSM5, LSM6, HMBS, AKR7A3, GAMT, SOS2, SOS1, CAB39, DEFA1B, BCL2L10, HSD11B1, ISYNA1, COX7A2L, STIP1, CDIPT, CISH, SREK1, ERF, OSTM1, B9D2, MTX2, LIAS,
SCRIB, TYMP, WWP1, TPI1, CTSV, AMMECR1, EMD, AFF4, PDPR, PDP1, PDP2, PWP1, TAGAP, GLUL, NT5C1B, SDS, IP6K3, IP6K1, NFKBIB, NFKBIE, NACA, PDGFC, VAV1, VAV3, VAV2,
FERMT2, TPTE2, USP18, INPP1, CRKL, UBAC1, FXR2, RHBDD2, RHBDD1, CHCHD2, CHCHD3, SI, NDE1, NUDC, DEFA6, DEFA5, DEFA4, DEFA3, DEFA1, NRP1, GSTA4, GSTA1, GSTA2, GSTA3, DYNLT1,
SYNPO2, PROS1, TNKS2, HS6ST1, HS6ST2, CNBP, TXN2, AGAP2, YWHAQ, YWHAH, YWHAG, YWHAE, CHST11, CHST10, CHST13, CHST15, CHST14, ROCK1, ROCK2, PLD2, DOCK8, DOCK9, DOCK1, GRIA4, RUSC2,
RUSC1, DCPS, PTHLH, AMN, EPHA4, COL9A2, COL9A3, COL9A1, RRM2, RRM1, TH, MLXIPL, SULT1E1, SLC17A8, PIDD1, BBOX1, DCTN2, DCTN1, DCTN6, DCTN4, DCTN5, KNTC1, TRAK2, MOB1A, MOB1B,
ITGB5, MAT1A, FGR, FGG, FGA, FGB, EXT2, EXT1, LY96, AHI1, SNCAIP, ABCB8, MAML2, HERC5, MKNK1, MAP2, TEAD1, PTPN22, PLEKHF1, DAAM1, EBPL, MAPT, HLA-DQA2, MSR1, HK3,
MAPKAPK3, MAPKAPK2, AARS1, FGFR1OP2, PPHLN1, TRAPPC4, WASH4P, NADSYN1, CDCA5, CDCA8, MUC7, MUC4, ASTL, CRISPLD2, COPS8, IGF2, IGF1, NTF4, UGDH, CXADR, ENO2, DYNLL2, CARHSP1, RICTOR, DNASE1L1,
PTDSS1, PTDSS2, CHCHD10, COL1A2, WAPL, AADAT, COL6A2, LRRK1, MRPL10, MRPL15, SNCB, NFKB1, NFKB2, PHLPP1, DDX25, DIS3, TACO1, CHKA, MRI1, DSE, AUH, CAPZA2, SCARF1, DOCK2, IMMP2L,
FADD, NFATC1, NFATC2, AP2B1, CYP26B1, COL17A1, CHSY3, CHSY1, TRMU, CHI3L1, MYADM, SEC14L1, UPF2, IL1B, COMT, IL18, IL15, LTA4H, ZDHHC22, AKR1B1, DSC2, MAGOH, SOD3, RANGAP1, BCO1,
MAPK8, MAPK9, CUZD1, THNSL1, STAT5B, STAT5A, FOXRED1, ANP32E, TAT, ALMS1, MUC19, MUC17, MUC16, MUC15, MUC13, MUC12, SYAP1, NEDD8, NEDD1, LMOD1, AGXT2, WNT7A, WNT7B, BUB1, BUB3,
ADSS1, TMEM135, MUCL1, PNPO, APBB1IP, WWC2, PHF7, INPP4B, ATRX, PREB, TMBIM6, GLG1, NOSIP, ENTPD5, KIF3B, KIF3C, KIF3A, TMSB4X, WDR1, MAGEE1, ACOD1, TRIM56, ATP6V1E2, HSD17B1, HSD17B2,
HSD17B3, HSD17B7, PARD3, CEP192, CNOT4, DDI2, MRAP, GNL3L, RFC1, MRPS11, PFKP, APOC2, APOC3, APOC1, PGK1, DOCK11, CKAP5, ITSN1, MEFV, PCMT1, ARG1, TMEM50B, TMEM50A, ABL2, FASN,
HNRNPC, HNRNPD, SLC11A1, GART, GARS1, SC5D, FAM20C, CHID1, AHCTF1, TRADD, F2RL1, SULT2A1, POLR3F, POLR3G, POLR3D, POLR3E, POLR3B, POLR3C, POLR3A, POLR3K, POLR3H, HSPG2, SLC6A17, HMGCS1, DEFB4A,
HPX, HPD, OAZ2, OAZ3, OAZ1, FBP1, EEF1G, EEF1D, ADAM8, SCD, WASH6P, ACO2, SLC32A1, ZNF622, PDXDC1, CAMK2D, CAMK2G, CAMK2A, CAMK2B, ENOX2, JAK2, JAK3, JAK1, PRKDC, PRKD1,
KLHL41, KLF5, VPS29, RARS1, PCYT2, NMT2, PHGDH, PTGES3, OXSM, NOP14, AMOTL1, AMOTL2, EPRS1, IER3IP1, NUP214, HARS1, ZMIZ2, NOX1, PGS1, MTRF1, MTFR1, MTFR2, CNKSR2, QDPR, PF4,
HSPA1L, PTGIR, SCFD1, GCOM1, AHR, DYNC2LI1, AP3M2, CNOT12, PALM, NTAQ1, MAT2A, MAT2B, GOLM2, AQP6, AQP2, GUCY1B1, DSN1, FTH1, COL21A1, KCNS3, THTPA, DARS1, GLRX5, MAMDC2, FATE1,
IRAG2, GSTT2B, UBQLN4, ZFPL1, HCRT, SV2A, SV2C, SV2B, GRB10, HSD17B12, HSD17B14, BMAL1, PRKCSH, PLCG2, MT2A, PSMD8, PSMD5, PSMD4, PSMD7, PSMD6, PSMD1, PSMD3, PSMD2, NACA3P, DHDDS,
SPIRE1, SPIRE2, RABGGTB, RABGGTA, PLBD1, TUBB, HDAC5, HDAC6, HDAC8, CDT1, CMC4, SRCAP, MAP3K12, PHKB, CTNNA1, CTNNA2, TOMM40, TM7SF2, ATP2C2, CERS6, CERS4, CERS5, CERS2, CERS3, CERS1,
EXTL2, EXTL3, ATIC, CTLA4, MAN2A2, MAN2A1, SYN1, NLRC4, NLRC5, COL18A1, NMT1, UBE2L6, TGFA, RGS19, HIF3A, MZT2A, PMM2, PMM1, RNF115, GRIN1, NUP98, B2M, PSAP, NSL1, SMAD9,
SMAD5, SMAD6, SMAD7, GOLPH3L, SMAD1, SMAD2, SMAD3, F10, PNP, CNPY3, KERA, HBE1, TXNIP, CLIC1, AP2A2, BRD8, CH25H, SEH1L, GAB2, GAB1, CSNK1G2, SRRM1, ARHGAP23, ARHGAP22, ARHGAP20,
ARHGAP26, ARHGAP25, ARHGAP24, ARHGAP29, ARHGAP28, GALK1, DYNC1LI2, AKR1B10, PKD2, PRKACG, PRKACA, PRKACB, SPG7, NUP160, NAIF1, CUX1, CUX2, CSNK1A1, RND1, CTNNBIP1, FNDC4, FNDC5, CNTROB, GAL3ST1, GGPS1,
STAT6, KRT2, KRT5, INSR, SPTBN1, TFAP2A, CHMP2B, CHMP2A, PEDS1-UBE2V1, GRK2, NUP85, HS3ST3A1, EIF5A2, UBE2D2, UBE2D3, UBE2D1, APOE, APOB, APOO, CCDC51, NUFIP2, NUFIP1, MBOAT2, MBOAT7, MBOAT4,
APBA1, COL28A1, ACBD3, MRPL40, NGF, NEK6, NEK2, NEK9, BMX, DHPS, CCDC3, AS3MT, HP, STAB1, STAB2, AURKA, AURKB, CHN2, CHN1, SKAP2, PITPNB, HS3ST6, HS3ST5, HS3ST2, HS3ST1,
SVIP, PHOSPHO1, ZP3, ZP2, FBXL3, MANEA, NIPSNAP2, ERMN, ACE, TBK1, CPE, CPQ, KRT14, PKLR, TM9SF2, NGFR, GRIA3, ARIH1, PLA2G4F, PLA2G4E, PLA2G4D, COL11A1, COL11A2, ALDH1L2, SMYD2,
OMD, CYBB, CYBA, ARHGAP45, ROR2, SFI1, KPNA7, KPNA5, KPNA4, KPNA3, KPNA2, KPNA1, FRS2, GOLT1B, CYP19A1, SULT2B1, DOHH, ZMYND10, HSPB2, HSPB1, LIG1, CSPG4, TMEM187, TMEM186, PEDS1,
TAF7, ALAD, ALG9, PSMA3, RPIA, SEC22C, SEC22A, SCLY, ZNF675, ACLY, MGST2, MGST3, FOXO1, IFIH1, KIF4B, KIF4A, EIF4E3, EIF4E2, ACTR1B, ACTR1A, MCF2, PIP4K2A, PIP4K2B, ZWINT, PRKG1,
PRKG2, ANKRD13C, AGRN, AGR2, GPAM, TRIM24, TRIM25, TRIM23, F2R, NTSR1, BAG5, KMO, RAP1GAP2, MYL12B, AGO4, AGO1, AGO3, MAPK14, MAPK10, MAPK11, MAPK13, FZD2, FZD4, FZD5, ASH1L,
PICK1, NUP43, PPCS, FUNDC2, TYRO3, WDFY3, AK3, AK1, MME, IMPDH1, EXOSC8, EXOSC9, EXOSC2, EXOSC1, EXOSC6, EXOSC7, EXOSC4, EXOSC5, INCENP, PSMB11, PSMB10, PAOX, SKP2, SKP1, IFI16,
LRRFIP1, LIMS2, SEC11A, SEC11C, PCYT1A, ABCA12, ARHGEF9, ARHGEF6, MAEL, AHCY, PARN, PARL, DDX4, HLA-C, HLA-E, SLC9B2, IPO5, FADS1, FADS2, CMPK1, CMPK2, RAD21, JPH2, JPH3, JPH4,
TYK2, PIK3C2B, PIK3C2G, CEP70, CEP72, CEP78, TPK1, TANK, SMG5, SMG9, PPEF1, FITM2, POTEI, PNMT, PXT1, SFN, ACTB, MT1X, MT1M, MT1H, MT1E, MT1F, MT1A, MT1B, BLVRA,
STARD5, GXYLT1, F13A1, KIF26A, WARS1, RHBDF2, SMOX, NPAS2, HS3ST3B1, NUF2, ANXA8L1, TIMM10B, UBB, UBC, CARD11, APRT, LACTB, PUM1, COL22A1, XIAP, NUP88, NOS1, LCP2, TESK1, ITPKA,
ITPKC, ITPKB, PDE5A, ITPK1, CHAT, ASL, COL5A2, COL5A3, COL5A1, UQCR10, ASAH2, CYP2W1, DHODH, NCAPH, NCAPG, SULT1C2, SULT1C4, EPN3, EPN2, BCAS3, ZBED3, CD8B, GALNT14, GALNT15, GALNT12,
GALNT13, GALNT10, GALNT11, HARS2, LIMK1, AFG3L2, TAFA1, PIK3R6, PIK3R5, PIK3R3, PIK3R2, PIK3R1, SLC51A, NCAM1, TICAM1, ARL6IP5, MAPK8IP3, ANKRD1, PDGFA, PDGFB, PDGFD, RCC2, DGAT1, DGAT2, DSEL,
NUP133, NDUFAF2, PRKAR1A, PRKAR1B, SAR1B, NIPSNAP1, SYTL1, PLEKHH2, TKT, TK1, DNAJB2, DNAJB4, IPPK, TJAP1, RRAS2, PTPN7, PTPN6, NNMT, AGBL5, AGBL4, AGBL2, PSMA2, PSMA1, PSMA7, PSMA4,
PSMA5, PSMA8, SYNRG, AGPAT5, AGPAT4, AGPAT2, AGPAT1, NCKAP1, CDC25C, CDC25B, CDC25A, UAP1, ACAN, GSTP1, AP4M1, SMG7, SMG1, SMG8, GMIP, TOMM6, TOMM7, GSTO2, GSTO1, PDE10A, KIF18A,
KIF18B, TGM2, TGM4, TUBD1, RALA, DNAJB9, DNAJB8, DNAJB1, ERCC6L, DNAJB5, AMDHD1, GRIK3, ASAH2B, PPP1R3C, TBXAS1, INPP5D, INPP5E, INPP5J, COL12A1, RBM8A, CAST, CBR1, ANXA4, ANXA7, ANXA6,
ANXA8, MEST, PYGL, PYGM, PFAS, GRIP1, GRIP2, MIS12, NXF1, CDC27, CDC26, CDC20, STRADB, KCTD7, SLC38A10, NEDD4L, UPF3A, BRAF, THY1, MMP16, MMP11, MMACHC, TCN2, ALG13, ALG14,
BANF1, PFN1, RIGI, EGLN3, EGLN1, HSD17B10, ETF1, RPE, RP2, CALD1, ACSM2A, ACSM2B, FLNC, NPEPPS, DEPP1, APLP1, WNT5B, WNT5A, PAIP1, PAPSS1, TXN, PAPSS2, TRMT10C, UROD, SGIP1,
KLHL20, POLG, PSMD9, ATP5F1EP2, CDC23, EPS15, ACAP2, GALNT8, GALNT9, GALNT5, GALNT6, GALNT7, GALNT2, GALNT3, KIF15, KIF11, NLRP5, NLRP4, NLRP1, NLRP3, PSEN2, CNOT9, IGF2BP2, KIF1B, KIF1C,
CACNG8, CACNG3, SLC25A25, POGLUT2, PSTPIP1, SGK2, MAP4K2, TRIM71, GPD1, NEFL, PSAT1, MMADHC, KHK, PPIP5K2, STAG2, STAG1, UPF3B, SSPN, APOA1, VPREB3, XPO1, XPO5, OPHN1, MYRIP, QTRT2,
CIRBP, DPY30, PDE8A, PDE8B, CCDC90B, AMPD3, AMPD2, AMPD1, PRDX2, PRDX1, AXIN2, MMRN1, RDH10, CD36, TOPORS, SUCO, ACAD8, ACAD9, GALE, CSNK2B, ALDH1A1, IGFN1, RBP1, RBP2, RBP4,
G6PC3, G6PC2, RHOV, RHOU, RHOJ, RHOH, RHOC, RHOG, RHOD, SMC4, OGFOD1, TRAF2, TRAF6, NRSN2, POLR1C, POLR1D, HOXB9, CTTN, EIF2S1, EIF2S3, EIF2S2, TPH1, TPH2, GPT, DCTPP1,
DHRS1, NOCT, HRG, VKORC1, COL25A1, CYP17A1, PFKFB3, PFKFB2, PFKFB4, ITPA, SCIN, MAP3K8, MAP3K3, MAP3K1, MAP3K7, MARVELD3, MARVELD2, ST8SIA6, ST8SIA4, ST8SIA2, FARS2, NLRX1, WAS, FARSB, FARSA,
TLN1, RNASEL, TOMM22, SDC1, SDC2, SDC3, SDC4, ERAP2, SGCE, NUMA1, IDH3G, TXNDC16, CNDP2, VEGFC, VEGFB, RHEB, COL2A1, PLA2G15, EXOC3, EXOC7, EXOC5, ANK2, ANK3, CENPO, CENPN,
CENPM, CENPL, CENPK, CENPI, CENPH, CENPE, RAMP3, RAMP2, CENPU, CENPT, CENPQ, NET1, TRIB3, DHX36, ARSH, MYO9A, ARSK, FNBP1L, RYR2, SH3GL2, UGGT2, UPP1, LYPLA1, CAB39L, TENM2,
TENM1, GAD1, GAD2, ARHGEF25, TDO2, GPAT2, CBL, ABCA1, NCK2, RPH3A, CHPT1, RNF32, TPPP, MYL6, MYL7, MYL4, MYL5, MYL2, MYL3, MYL1, MYL9, MPP7, MYLK, GORASP1, SUMF2,
SUMF1, SURF1, PLAAT3, ASNS, MAP2K3, MAP2K7, MAP2K6, MAP2K4, BDNF, BORA, GMPR2, CSNK2A2, CSNK2A1, GYS1, GYS2, PRPS1, BRPF3, LUZP6, ASS1, SPR, UGCG, XPA, ATG4C, GPT2, DPYSL4,
DPYSL5, DPYSL3, TMC6, APIP, TMC8, CFLAR, ZAP70, SYNDIG1, VCL, CPLX1, TUBG2, CLCN4, DNAJA2, DNAJA1, DNAJA4, MRPL22, RNF135, CHML, MYO1C, MYO1B, BCR, CTPS2, CTPS1, LGALS4, MYO16,
MYO10, LPGAT1, MID1IP1, TAX1BP1, SLC39A13, SLC39A14, EIF1AX, SMAD4, TERF2, TTC3, AVP, MPI, ZFP36L1, ADH7, ADH6, ADH4, CORO7, LMBRD1, TAS2R16, BCAT1, DBNL, PHPT1, GNPNAT1, RRP15, BFSP1,
TCAIM, B3GNT4, B3GNT5, B3GNT6, B3GNT7, B3GNT3, B3GNT8, MRPS34, TBC1D4, CNOT6L, PRKAA2, PRKAA1, ITGB3BP, ATG16L1, DDX23, DDX28, PARD6G, PARD6B, PARD6A, TIMM8A, TIMM8B, DAXX, NT5M, NT5C, TBATA,
GNAS, GNAZ, COQ9, COQ6, COQ2, HBD, MUC20, MUC21, HBZ, WWC3, ACTR3, NAPA, LARP7, COL15A1, CDKN1B, CDKN1A, SLC35B3, BIRC2, BRI3BP, TUSC3, SEC24A, SEC24B, TRIM39-RPP21, RUVBL1, GMNN,
LUM, TIMMDC1, NUDT10, NUDT11, NUDT15, NUDT18, STX8, IFI6, STX5, GNPTG, TCP10L3, TMEM143, KIF2A, KIF2C, KIF2B, KIF23, KIF22, SMURF1, SMURF2, NECAP2, COPG1, GTPBP4, GTPBP1, GTPBP3, TIPIN,
PLK1, SMS, SMC1A, TRIM40, AURKAIP1, MTHFR, PDE4DIP, LATS2, LATS1, RTN4R, F2, F9, MX2, PLP2, MAD1L1, NOA1, CCNE2, CCNE1, GCC1, TRDN, MDM2, WWTR1, SYNGR3, CRK, SGO1,
SGO2, GPD1L, AOX1, TIMM9, PKN3, CSNK1E, GLIS3, DCP1B, G6PD, SERPINF2, VPS26B, CUBN, MTAP, POLR3GL, PARP10, EVL, RPS6KA1, RPS6KA2, RPS6KA3, RPS6KA6, FTCD, MINPP1, GANAB, ZWILCH, MYL6B,
ETNK2, ETNK1, CA13, NQO1, LEFTY2, ELK3, STRADA, COX11, BET1, MTRES1, TPM4, TPM2, TPM1, TGFBR2, TPMT, TJP2, TJP1, CCT6A, IGF2BP3, TDRKH, PRLR, TMEM79, VARS1, RDH11, TDRD9,
TDRD1, TDRD7, TDRD6, TDRD5, MBTPS2, MBTPS1, EIF4G3, EIF4G1, CD151, ABHD14A, ASCC3, CACNB3, CACNB4, TACC2, KIF20A, GNAT1, RPL26L1, BUB1B, GPI, SDF4, MDFIC, STK3, STK4, SAMM50, F7,
INS, BHLHE40, GFPT1, GFPT2, ECHDC1, BSN, BSG, SARS1, EPS8, TSC22D3, SARDH, EEF1E1, CYP1B1, IRS1, IRS2, CA3, CA2, CA7, ARSI, CA4, RGL1, AMD1, PMF1, CYP4F12, CYP4F11,
IARS1, SAV1, AVPR2, DCTD, THRSP, GCKR, NAA16, UBE2M, NAA10, UBE2N, UBE2A, UBE2C, NRROS, PDE3A, PDE3B, ASMT, BIRC3, NT5C2, C16orf89, HAUS2, MYD88, HENMT1, COL26A1, TOMM70, UNC45A,
ARHGEF10, ARHGEF11, ARHGEF12, ARHGEF16, ARHGEF17, ARHGEF18, D2HGDH, PSIP1, MTHFD1L, REL, TRIM72, CAD, COA5, COA6, ARSD, ARSF, CA1, CEPT1, ARSJ, OGN, ALYREF, SCN5A, MOAP1, MRE11, TGFB1,
TGFB2, TGFB3, MTERF2, VAMP4, CRYL1, HSPH1, MYOM3, MYOM2, MYOM1, FBXO2, FBXO5, DNAJC1, WASF2, YWHAZ, GOSR2, HECTD3, SELENOI, ARHGAP11A, ARHGAP11B, PGAP1, PGAP2, WLS, TNFSF13, SFXN3, CCT3,
CCT7, CCT5, C1GALT1C1, TNIP2, LBR, ACIN1, TFB1M, KHSRP, PHKG1, FABP6, FABP4, FABP3, FANCD2, GRIA2, GRIA1, DOCK6, NEU2, HMGA1, ADH1B, ADH1A, MLEC, SLC30A8, SLC30A4, SLC30A7, SLC30A6,
SLC30A1, SLC30A3, EML1, EIF5B, CLCC1, NSMF, FDPS, CRLS1, RAB3A, MLST8, STAU1, CEP152, DICER1, CHGA, MPPE1, COL8A2, COL8A1, NCBP1, NCBP2, CBLB, CYP2U1, FKTN, SULT1A1, SULT1A2, NOL6,
NOL3, CDC42, DPYS, GFAP, NUDT3, NUDT4, NUDT5, NUDT7, COL16A1, LARS1, APOA4, APOA2, ARHGAP30, ARHGAP31, ARHGAP32, ARHGAP33, ARHGAP35, ARHGAP36, ARHGAP39, TTN, SLC15A4, SLBP, ABCF2, PRKAB2, PRKAB1,
SIKE1, PAX2, PDE7B, DSG3, NME1-NME2, GHRL, CRMP1, RNF41, ATP5MK, AIFM3, IL17RD, MATK, MUC5B, UCP3, TEC, RAP2C, DAPP1, CCN2, FAM3C, OSBPL9, OSBPL3, OSBPL6, OSBPL7, TUBB4B, MICOS10

Gene set: cytoplasmic part
Any constituent part of the cytoplasm, all of the contents of a cell excluding the plasma membrane and nucleus, but including other subcellular structures. (Gene Ontology, GO_0044444)
